positive regulation of circadian sleep/wake cycle, wakefulness (GO:0010841)
Mus musculus, miEAA, GO Annotations indirect mature

microRNAs (3):
mmu-miR-30e-5p mmu-miR-466l-3p mmu-miR-340-5p
